hsa-miR-4743
Homo sapiens, Enrichr library TargetScan microRNA 2017

Set type: predicted targets of a microRNA
Resource: http://www.targetscan.org/

Genes (965):
SFTPA2, MAD2L2, AS3MT, CD93, FOXN3, C1orf210, LDLRAD2, PGLS, CDK2AP2, UNC5A, NDST1, PLXDC1, GGACT, CSF2, ADAMTS15, CLEC2L, BSN, TIMELESS, ACHE, SLC25A34, F11R, USP22, LYNX1, NRG4, GM2A,
GPSM1, SVOP, F2RL2, PTPN18, NUDCD3, CBARP, DDR2, UNC5CL, UNKL, RBMS2, MPZ, PGAM5, NR1I2, ZNF791, ITGB3, PRRC2B, NFIB, RBL1, NDUFV3, CAMK2B, FLNC, KLHL30, RIOK3, PCDHGA4, PRPH,
ZNF626, CMTM4, DBP, TSPAN9, CIMAP1D, KCTD13, TMEM25, PEDS1, FAM86C1P, MUC5B, NAT9, PKP1, UCMA, PAX6, FANCC, ALDH3B1, SH3BP4, TSPEAR, BRD3, CCDC71L, SPRR1B, PLEKHA5, TMEM151B, TBCCD1, ACTR1A,
TMEM119, ANKLE1, UBR4, TTI1, TMEM184A, OAZ1, CA7, DOC2A, SREBF1, LRTM2, VPS33B, GPAT4, SEMA4C, LPP, PPP1R3D, BTBD9, B3GNT6, CRISPLD2, FASN, ORAI2, ZNF461, MPPED1, LZTR1, SYK, SERF1A,
PIP5K1C, MMP17, EPHA10, OLIG1, LEMD2, VWA1, RBM38, CFAP418, FSTL3, TPD52L1, CREBRF, PCDHGC4, SNX8, PLXNB2, ZNF816-ZNF321P, FBXO31, TLX3, DIPK1A, CSF2RB, ZNF607, KRT17, CTNS, LRRC14, ZKSCAN3, LCN12,
LEP, IFFO2, FBXL18, CPLANE1, CUX1, CHAC1, PDRG1, CLMB, ERC1, SPRN, PCDHGA6, FJX1, CYTH1, TMEM222, ZBTB44, SAR1B, YIF1B, KLLN, POLR2E, TMUB1, ADAMTS10, ARL3, SLC36A1, ISY1-RAB43, OLFML2A,
TLN1, ZNF805, MYNN, STX3, SYT12, C14orf180, PPM1D, TMED5, SLC35B4, MICOS13, SH3TC2, RASA4, CLIP2, BBS5, ZCCHC2, C19orf44, ZBTB42, NKAIN2, FIBCD1, PNOC, ARIH1, PDPK1, OBSCN, SPRYD4, DLGAP3,
SUSD6, SHE, MXD4, MAP3K3, PIN1, PBOV1, HIPK2, GTF3C5, CCL16, ULK2, DES, URB1, PICK1, AKR1D1, E2F4, ARL8A, ZDHHC15, DUSP8, ST3GAL4, HOMER3, STX1A, ALX4, C1orf159, KAT14, SYT5,
AFMID, ZNF701, ALKBH4, VSX2, EVC, ACTMAP, MROH6, SOCS4, GRAMD1A, OR7D2, SMCR8, DOK7, NAV1, PCDHGB4, PCDHGA7, CC2D1A, AP1B1, DCUN1D3, SESN2, CENPP, PRKAR1B, ITPKC, C10orf95, KLRD1, AKT1S1,
APOL2, GPD1, COXFA4L2, TCHP, RXRA, CERS1, TBC1D14, NTM, LETM2, ADD1, PABPC1L2B, ZNF250, TMEM121, TRIOBP, C10orf105, GPRIN2, SPPL2B, ASPNAT, SDSL, WDR36, TTBK1, PRELP, CRLS1, RAB43, TMC7,
PRRT1, IRGQ, GIT2, CAPN9, FAM107A, ATF7, TPSB2, DYDC2, ADRA2B, FXYD6, CYP20A1, IGFBP5, CNTNAP1, CD300C, TRABD, GAMT, SLC39A3, CBX5, DISC1, RBCK1, SCRT2, PPM1L, EHMT1, TIPE1, ZNF704,
ST6GALNAC6, CARHSP1, TBC1D22B, PDE2A, PRSS22, CRYAA, PDPN, NFAT5, PHF21B, MRPS27, SMC5, AKT2, TTLL10, PRR11, ENDOV, UTRN, ZZEF1, PGF, MNT, FA2H, NUDT16, CNIH2, RIMS4, PITX1, RANGAP1,
PTPA, PLCB1, C1orf174, USP18, LIN54, NMUR1, SLC35E1, PIK3R1, AAK1, TAPT1, ELAVL1, STRADA, MAGIX, CLEC16A, ZNF714, SH2D4A, KIAA1958, PCDHGB2, UQCC3, STAM2, SECTM1, BID, ASCL2, EPS8L1, AP4E1,
ADRB1, TNFRSF9, GPR3, PHF8, MREG, RBBP4, ABO, BOK, RNASEK, C1orf226, SP2, LHFPL3, SMIM12, MMEL1, GFRA1, WFIKKN2, ZNF275, RIPPLY3, TMEM63A, ATP1B3, IFT140, ADCY6, WWP2, TRIQK, CGREF1,
LMO1, IDO1, JADE2, SBK1, KREMEN1, GNL3L, MYRIP, BGN, PRRG1, ZNF417, SLC25A29, NLE1, LYZ, ARPIN-AP3S2, GNG7, BCR, MTSS2, CMBL, SBSN, RASA3, TSPYL4, SETD1B, DSG3, SLCO4A1, XPNPEP2,
CDYL2, ITPRIP, UNC119B, METTL8, STAT5A, SH3BP2, CYCS, ABCA13, ZNF516, GBP5, NID1, FANCA, TGM3, DRD2, CLIC5, UNC13A, PLEKHG1, KIAA0825, ATP8B1, LFNG, NFASC, HDAC4, JADE1, RNF39, SPOCK2,
RAB40C, ZNF264, ZNF490, CYGB, TAF1, RAB35, PCDHGA12, SEZ6L2, C17orf107, QPRT, NBL1, C3orf36, SBF1, POU3F1, KANK2, SLC22A11, FZD10, TMEM18, KCND1, FOXF1, OPRD1, PHB1, CLEC10A, ANKRD33B, SLC44A2,
SPATA2L, SEMA3E, AP3S2, GRAMD4, SEC14L3, ZFAND5, MCRS1, TP63, SLC25A25, CERT1, ZNF543, TBL3, INO80E, XRRA1, BTBD17, NCS1, SNN, OTUB2, GCM1, TALDO1, TWF2, ERVFRD-1, CLCN5, ARHGAP4, ZNF365,
PALD1, ETV5, ZSWIM4, TLK2, CADM3, PCDHGB7, AP1S3, CSPG4, ARC, LILRA6, SHISA7, ATRN, IGSF21, MLH3, SPTSSA, H2AC18, ARHGAP1, CD209, ZSCAN2, NAV2, IL17REL, GAB2, MIEF2, FBXL16, DUSP21,
IHH, UBL4A, SNAP47, BMP8A, CFLAR, WASF3, RTL5, ZBTB40, CAMK2N2, FYCO1, C1orf116, SIX5, ZNF493, B3GAT1, BTN2A2, DPF1, ANKH, ABLIM2, ZNF862, BMP1, LMX1B, CAPZB, GRK2, DBN1, PCDHGB3,
PCDHGA3, PRSS33, ZER1, PCDHGB1, INHBB, PCDHGA10, AP5Z1, NPTX1, PPID, KRT3, BCAR1, NOMO3, NRSN1, TRIM29, LY75, MDM2, THSD4, SYNGR1, FAM78A, PDK2, BIRC7, CACNA1C, USP5, CX3CL1, HS3ST2,
MAFK, ADGRB1, PLB1, NFIC, CPT2, U2AF2, MED31, HDAC10, RASL10A, IFT54, PCDHGB5, PNPLA5, PSD4, POR, KLB, INO80, ZBTB39, PRRT2, SRRM5, CD5, ATP5MF-PTCD1, POMT2, AP3M2, TRIP10, ZNF512B,
SLC15A2, IGF2, PCSK1N, MAP6D1, TMEM229B, MLLT6, RAI1, MICAL3, PUS1, MPST, HIP1, KCNE4, MIEF1, H6PD, ATP11A, DMWD, PRRG2, C1QTNF8, AGPAT3, NUP188, RECQL5, DNAJB12, GOSR1, OGT, ZNF444,
ZNF865, CYB561A3, NLGN2, USH1C, DIRAS1, NDUFA13, LRPAP1, EME1, MROH1, KIF26A, PPARD, ADAMTS14, ARNT2, C16orf54, S1PR3, STX1B, LPIN1, PCDHGA1, REC8, PABPC1L2A, RTL6, GNA12, TXLNA, FOXD2, CLDN15,
TMEM181, ING5, ZNF497, ZNF445, MTMR12, LY9, MYO1D, TLCD2, SCARB1, OTUD3, MED26, SLC48A1, PCDHGA5, SNPH, PTCD1, ATP5F1D, ADAMTSL5, DUSP9, CNN2, ZCCHC24, ROR2, MAPK13, PCDHGA11, PLEKHJ1, TRAF1,
NFIX, FNBP1, PLCD1, MTX3, VIPR2, FAM20B, KLK3, SHANK3, UNC5D, CELSR1, FADS6, PEX26, CHRM1, TOR2A, SPATS2L, GOLGA6L1, MARCHF6, SFSWAP, IKBKG, SEPTIN14, CEBPA, KIAA1210, SRGAP1, ALDH1B1, GATAD2A,
PTPRT, KRABD2, MED15, KAZN, LCT, SIRT7, NXN, ATP2B2, CLDN11, TSPAN14, HIC1, RPL22L1, TNFSF14, ZNF835, TSC1, SLC1A2, VASH2, PTGDS, SKA1, IRX6, CTSD, IGSF8, ARF1, ZNF764, NCDN,
TLCD5, BRMS1, BAK1, EHD3, SHC1, GLI3, GPRIN1, CRAT, SUGP1, KDM4B, ZNF524, RAB3B, ASPHD2, GRAP, TRAPPC2, SARM1, DLX1, EPHA8, SPHK2, TMEM105, KDM6B, RHOBTB3, EXOSC2, RAPGEF1, RSPO1,
GAL3ST2, BTBD2, PACS1, RIOX2, CAPN5, RPUSD1, ATG13, SCAMP4, C1QTNF6, ZDHHC8, CDR2L, NEUROG1, TBX1, DDN, CALN1, TNNT2, KMT2A, PFN3, NCK2, SPMIP8, CLSTN1, HROB, DPP9, H2AC19, BCAN,
LINC02875, SHROOM4, RANBP3, FGFR3, C1QTNF1, DECR2, C10orf55, PHACTR2, PCDHGB6, LGALS3BP, BSDC1, MBP, SUPT4H1, ELOVL7, SOX12, MECP2, ADAM11, CBFA2T3, SSH1, APBB2, HRH3, METTL21A, GPIHBP1, SART3, SRGAP3,
MYL9, GEMIN8, AP2A1, BEGAIN, VPS37B, PCDHGA8, EGR3, KLHL6, COL18A1, RNF208, USP40, WDR82, PAFAH2, TIGIT, RHOT2, ARHGEF4, PADI3, STUM, ABCG8, TP73, RNF216, ATP6V0E2, PLEKHA6, PCDHGC5, KMT5C,
CYB5D2, FUT3, RAVER1, MAP2K3, ZBTB47, FOXK1, SMIM7, MXRA7, TNRC18, PLEKHG4B, KIAA1549, JUNB, KIAA0319L, NPAS3, TMED1, STPG3, PCDHGA2, ZNF814, BORCS8, NUFIP2, MAFF, PAX2, EFHD2, SLC43A2, RAB22A,
SERF1B, DRC4, TPD52, PHETA1, SSC5D, RUSF1, TBC1D1, GJC1, PRKCA, IL23R, AZU1, NDOR1, MASP2, RANBP10, PRKCG, FAM86B1, MAPK1IP1L, RUNX1, SLC37A1, ECE1, NODAL, TLE3, GGA1, SLAMF7, PPIL2,
CCND3, ZNF234, MIER2, FGFRL1, HTT, TINAGL1, MMAB, VPS9D1, SGTA, SLC22A6, NCLN, TMEM255A, PCDHGA9, N4BP1, SLC35D1, APOL4, BICD2, IGSF9B, SLC37A2, FGD4, OTX1, LRIT3, POLR2L, SLC30A6, STK40,
ZBTB8B, CDPF1, BTNL8, PLEKHG7, MAB21L4, NOMO1, CSK, STRN4, DLL4, DAB2IP, SLC29A4, PRDM12, NGB, FUT7, SGSH, TRPV4, CDYL, GABRA5, SLC44A4, SLC6A9, PXDN, PKP2, TNFRSF11A, ZNF777, B3GNT9,
CLUH, KNCN, INKA2, SCN4A, PCDHGC3, SOX4, ISLR2, RAB36, PPP6R2, TOLLIP, LBX2, PIGR, MTRNR2L4, MEN1, ANKRD33, SLC34A1, RASSF2, C5AR1, GAS1, ABCB5, HIC2, AMOTL1, MLXIP, PRPF31, KCNJ11,
CHRNA4, OSBPL5, NTN1, ANK1, NTSR1, RIN3, C1QL4, DNAJB6, SLC27A1, CAPN10, CASKIN1, BMP7, IL21R, CTNNBIP1, UBE2J2, NF2, FXYD1, SSTR5, TNS1, CD28, GALM, CSNK1G1, DNM2, ARL2, TNNI1,
MOB3A, FOXO3, SETBP1, BMF, SP8, KCTD16, RABL6, RAB11FIP4, TMEM235, IQSEC3, CD109, FBXO24, LMF1, SLC1A7, INAFM1, NOMO2, RPL27A, PCDH1, MEGF6, NPEPL1, EPN2, NAIF1, MAML3, CALML4, ACADVL,
BICDL1, TTC39C, PLIN4, C19orf47, CARM1, KBTBD11, KIAA0513, TOR4A, ADARB2, GDF11, CELF5, SYN2, CSDC2, ST3GAL2, KMT2D
